Organism: Homo sapiens
Source: Orphanet rare diseases and associated genes

Associated genes (1):
- SLC5A1 (solute carrier family 5 member 1): disease-causing germline mutation(s) (loss of function), PMID:8563765 PMID:12139397

Disease: Glucose-galactose malabsorption
A rare, potentially lethal, autosomal recessive metabolic disease characterized by impaired glucose-galactose absorption resulting in severe watery diarrhea and dehydration with onset in the neonatal period.
Identifier: ORPHA:35710
Parent terms: is a Glucose transport disorder; is a Congenital intestinal transport defect
